Organism: Homo sapiens
Source: Harmonizome dataset Reactome Pathways 2014
Set type: pathway

Genes (9):
UBA2, SUMO2, SAE1, SENP1, SENP5, SENP2, UBE2I, SUMO1, SUMO3

Gene set: Processing and activation of SUMO
Link: http://www.reactome.org/PathwayBrowser/#/R-HSA-3215018
